# RP5 neuron

Organism: Drosophila melanogaster
Source: FlyBase phenotype annotations (phenotypic class, or the anatomical structure affected)

Genes whose perturbation gives this phenotype (1):
- Sema1a (Semaphorin 1a): Sema1a<k13702> PMID:11014819
